Gene set: absent estrous cycle
Species: Mus musculus (genes given as human orthologs)
Database: Harmonizome dataset MPO Gene-Phenotype Associations
Description: failure of female animals to enter or progress through the estrous cycle (Mammalian Phenotype Ontology, MP_0009009)
Link: http://www.informatics.jax.org/searches/Phat.cgi?id=MP:0009009
Set type: phenotype
Association: gene-phenotype associations from phenotyping studies of knockout mice
Measurement: association by various assays depending on phenotype

Genes (25):
IRS2, TSHR, NPC1, FSHR, POSTN, KISS1, CYP7B1, ESR1, LHB, CFTR, VGF, CYP27B1, LEPR, CEBPB, GNRHR, FOXO3, PER2, NPR2, SIRT1, LHCGR, LHX9, KISS1R, FANCL, LATS1, PER1
